microRNA set: skeletal muscle hypertrophy
Species: Homo sapiens
Database: miEAA, miRPathDB GO Biological process mature

microRNAs (1):
hsa-miR-204-5p
